# PD231457

Organism: Homo sapiens
Source: Probes & Drugs

Targets (8):
- AMPC: biochemical pActivity 4.2
- FBXO3 (F-box protein 3): biochemical pActivity 4.7
- FTL (ferritin light chain): biochemical pActivity 4.7
- GAA (alpha glucosidase): biochemical pActivity 4.95
- KMT2A (lysine methyltransferase 2A): biochemical pActivity 4.95
- MAPT (microtubule associated protein tau): biochemical pActivity 5.5
- MEN1 (menin 1): biochemical pActivity 4.95
- TP53 (tumor protein p53): biochemical pActivity 6.65
